Gene list: SWI-SNF chromatin remodeling-related-BRCA1 complex
Species: Homo sapiens
Database: Harmonizome dataset CORUM Protein Complexes
Link: http://mips.helmholtz-muenchen.de/genre/proj/corum/complexdetails.html?id=238
Set type: protein complex
Association: protein-protein complex associations from curated complexes
Measurement: association by literature curation

Genes (9):
ACTL6A, BRCA1, SMARCA2, SMARCA4, SMARCB1, SMARCC1, SMARCC2, SMARCD2, SMARCE1
